# supraventricular tachycardia

Organism: Homo sapiens
Source: Harmonizome dataset GWASdb SNP-Phenotype Associations
Set type: phenotype
Association: gene-phenotype associations by manual GWAS curation
Measurement: genetic association by data aggregation from genome-wide association and other genetic association studies

Supraventricular tachycardia (SVT) is an abnormally increased heart rate (over 100 beats per minute at rest) with origin above the level of the ventricles. (Human Phenotype Ontology, HP_0004755)

Genes (259):
STX4, KAT8, BCL7C, STX1B, VKORC1, MYH6, SETD1A, KIAA1755, ITGAM, CD46, CCDC141, CYP2C9, SYT10, FADS1, KCNN3, PYCARD, FUS, FBXL19, HCN4, BCKDK, ZFHX3, ITGAX, RNF40, SYNE2, CHRM2,
NKX2-5, SRCAP, CAV1, CYP2C18, CEP85L, PRR14, AOPEP, CYP2C19, ITGAL, CYP4F2, FNDC3B, RFX4, CPNE8, CYP2C8, TFPI, RBFOX1, FAM149B1, WNT8A, PDE11A, TBX5, CES1, MTHFR, CPNE5, TMEM135, PADI3,
SLC35F1, ACTN4, ARHGAP24, SCN10A, CNTN5, GIGYF1, OSBP2, GCH1, KCNMA1, LNPK, CLCNKA, LRRC63, SERPINI1, DCP1A, SMAD3, TMEM132D, DAB2IP, FABP7, CA10, EFNA5, ARRB1, PRKG1, PITX2, MAPK1, ZNF385D,
ST8SIA2, DOCK4, HPX, ITPR2, MAGI1, CHD6, CMYA5, KIAA1549L, PIEZO2, CTNNA2, NRG1, IL12B, ELAVL2, TP73, WDR86, LGALS4, CNPY3, LDAH, RASGRF1, ARHGEF3, NCEH1, TK1, PTK2, MYH11, MAP2,
ANKRD33B, CDH4, MBD5, ZFPM2, SLC2A4, CACNA1C, PARP12, VWA3B, GALNT17, EBF1, SLC38A8, CSMD1, RALYL, TENM4, ELANE, PRKCH, HS3ST4, P2RX7, MCPH1, APOA2, LAMA1, DRD2, KLHL21, MTPN, GABRR1,
SEC31B, KLHL1, ALK, TCF21, TGFB2, KCNQ1, LINGO2, TMEM87B, ITGA1, NCOA1, MAP3K5, CACNB2, PPP2R2B, ITGA9, SERPINB11, HSD17B12, CYFIP2, RAB40C, EML6, ACTA2, SGCZ, ALG9, TCF7L1, NKAIN2, PIGQ,
SSUH2, LAMB1, PPM1H, FAS, TMEM232, RNLS, ANTXR1, ZNF516, TNFRSF10D, AGPAT5, CLMN, CPQ, NCALD, TRIM67, OPCML, DLG2, GRM5, VAV3, ACYP2, TRPM5, FAXC, PIP5K1B, SULT2A1, TUBA8, CHKB,
ATP1A2, IDE, BTK, SDHB, SDHA, SPEG, ADORA3, SPEN-AS1, NPPA, CRYAB, GJA5, FGG, CENPO, TAFA2, TRAF1, ABL2, DLGAP5, VPS13B, IL1RAP, NACA, PRPF3, NCKIPSD, CDKN1A, LGR5, NLRP12,
TBC1D1, RYR2, BCL2, SORCS1, COPS5, TGFBR3, KCTD10, PCSK6, STARD3NL, ADGRV1, ACER3, RNF157, SERPINA2, CLCN6, IP6K2, MMS19, MYOCD, IL6R, BRINP3, PMVK, LIPA, ADRB3, SLC2A10, UPB1, BAZ1B,
CDKN2B-AS1, GHSR, KCNH8, GAS7, PLXNA4, MSI1, CPA6, ACSM1, HIF1A, CSF3R, IGSF21, PPP4C, APOB, TERF1, PCSK5, LPAR1, GABRA4, NAE1, RUNX1, MSH3, CABIN1, TRIM55, IKBKB, DEPTOR, NUCB2,
COL4A1, SLC25A20, PDE8A, TTN, FOXO1, ABCB1, CPS1, TNFRSF9, GNAI1

Link: http://jjwanglab.org/gwasdb/gwasdb2/gwasdb2/go_trait/HP:0004755
